Organism: Homo sapiens
Source: DisGeNET, all sources
Class: Neoplastic Process

Score 0.3 or more (18):
- MECOM (MDS1 and EVI1 complex locus)
- KMT2A (lysine methyltransferase 2A)
- SETBP1 (SET binding protein 1)
- VEGFA (vascular endothelial growth factor A)
- NQO1 (NAD(P)H quinone dehydrogenase 1)
- SPI1 (Spi-1 proto-oncogene)
- HDAC2 (histone deacetylase 2)
- AGO2 (argonaute RISC catalytic component 2)
- KMT2E (lysine methyltransferase 2E (inactive))
- RAD21 (RAD21 cohesin complex component)
- SMARCD2 (SWI/SNF related BAF chromatin remodeling complex subunit D2)
- PRDX2 (peroxiredoxin 2)
- TOP2B (DNA topoisomerase II beta)
- SMC1A (structural maintenance of chromosomes 1A)
- SMC3 (structural maintenance of chromosomes 3)
- STAG2 (STAG2 cohesin complex component)
- GSKIP (GSK3B interacting protein)
- ATG2B (autophagy related 2B)

Score 0.1 to 0.3 (10):
- GATA2 (GATA binding protein 2)
- DNMT3A (DNA methyltransferase 3 alpha)
- RUNX1 (RUNX family transcription factor 1)
- RUNX1T1 (RUNX1 partner transcriptional co-repressor 1)
- CCR7 (C-C motif chemokine receptor 7)
- F13A1 (coagulation factor XIII A chain)
- F13B (coagulation factor XIII B chain)
- ABCB1 (ATP binding cassette subfamily B member 1)
- TERC (telomerase RNA component)
- TERT (telomerase reverse transcriptase)

Score below 0.1, mostly text-mined (357):
ETV6, FLT3, RARA, ABL1, GATA1, BCL2, ERG, KIT, TP53, CD33, IL3, MEIS1, NUP98, TBC1D9, BCR, CSF2, HOXA9, NCAM1, STAT5A, STAT5B, CD6, CDKN2A, CDKN2B, FLT1, IRF8,
JAK2, JUN, MCL1, MPO, MYC, PRTN3, TNF, MLLT10, IL24, DLL1, TMEM132D, MSI2, ASXL1, ADM, JAG1, BMI1, CAMK2G, TNFRSF8, CD34, CDKN1A, CSF3, CTAG1B, CUX1, ESR1, FUS,
HCLS1, HLA-C, HSP90AA1, IDH1, IDH2, IL2RB, IL6, IL11, JAK3, MTHFR, MYB, NRAS, PAX5, PBX1, PIK3CG, PML, MAPK1, PSMB6, SOX4, STAT3, TCF3, TGFB1, TNFRSF1B, TP73, WT1,
YY1, PICALM, KHSRP, PTTG1, KLF4, PSIP1, SIGLEC7, TRIB2, BCL11A, IL17RB, METTL3, PRDM16, ARHGAP24, PRAM1, CTAG1A, MIR21, H3P10, NAT2, ABL2, AKT1, AKR1B1, ALK, ANGPT1, BIRC5, FAS,
FASLG, RERE, AXL, BCAT1, CCND1, OPN1SW, BCRP4, BRCA1, BRCA2, CALM1, CALM2, CALM3, CASP3, CBFB, CD19, CD38, CDH13, CEACAM5, CEBPA, CEBPB, CREBBP, CRK, MAPK14, CSF1R, CYBB,
CYP3A5, DACH1, DUSP1, DUSP7, EGR1, EIF4E, EIF4G2, ELANE, EPHB2, EVPL, EZH2, FANCB, FDXR, FECH, FES, FOS, FOSB, XRCC6, GFI1, GUCA1B, HBG1, HBG2, HDAC1, HIF1A, HLA-A,
MNX1, HLA-G, HOXA10, HOXA11, HOXA13, HOXC4, HOXC5, HOXC6, HRAS, HSPA9, HTN1, HTN3, ICAM1, IGF1, IGH, IL3RA, IL4, IL10, IL13, IL18, ING1, ITGAL, ITGAM, ITGB2, JUNB,
JUND, KDR, KIR2DS3, KRAS, KRT7, KRT31, STMN1, LASP1, LIF, LMO2, SMAD1, SMAD2, SMAD4, MAGEB2, MDM2, MEF2C, MAP3K5, MLLT1, AFDN, MN1, MOS, MYH11, NEDD9, NELL2, NFKB1,
NME1, NPY, NPM1, NPPA, NTRK1, ODC1, ORC5, P2RX1, P2RX3, P2RX4, P2RX5, P2RX7, P2RY1, P2RY2, PCYT1A, PDGFRA, PIK3C2A, PIK3CA, PIK3CB, PIM1, PIK3CD, PLSCR1, PRRX1, PPARG, PPP1R1A,
PPP1R3A, PRKCA, PRKCB, MAPK3, MAP2K1, PTEN, PTGS2, PTHLH, PTK7, PVR, NECTIN2, RAF1, RASGRF1, RNASE3, SCT, SKI, SOS1, STAT1, STAT2, STAT6, TACR1, TAL1, TBX5, TEK, THBS1,
THPO, TIMP1, TLE4, TTN, TYR, VIM, VIS1, VPREB1, WNT5A, XRCC5, YWHAH, ZFX, DEK, AIMP2, HRX, NR4A3, NUP214, HMGA2, GFI1B, BECN1, CDC23, IL18R1, NRP2, NRP1, CFLAR,
PROM1, FUBP1, FOXH1, P2RX6, LARGE1, GRAP2, HDAC9, SNAP91, KIF20A, EBI3, CTDSPL, TRIB1, IRAG1, BASP1, SYNCRIP, OLFM4, AHSA1, HEXIM1, EBP, NMU, SMR3B, CBX1, PTP4A3, CBX3, P2RX2,
FBXW11, USP22, SIRT1, PRKD2, RNF19A, CCDC28A, CLIC4, L3MBTL1, POLDIP2, PDCD4, HPGDS, SGSM3, NRBP1, SYCP3, LEF1, WT1-AS, SCLY, KDM3B, ADA2, TET2, QRSL1, SLC12A9, SALL4, SCYL1, NDRG2,
MRTFA, TRIB3, RBM15, PLEKHG2, DERL1, FIP1L1, DRC9, MIR22HG, PRRT2, CMTM5, OSCP1, BCRP2, LINC01194, MIR100, MIR10B, MIR139, MIR142, MIR143, MIR150, MIR22, MIR23A, MIR29B1, MIR29B2, MIR486-1, CRNDE,
BCRP3, UCA1, AD10, BSPH1, CD24, P2RX5-TAX1BP3, CERNA3

Disease: Myeloid Leukemia
UMLS: C0023470
